GATA3 (GATA binding protein 3) (part 6 of 9)
Homo sapiens, GTRD 20.06

Method: at least one ChIP-seq meta-cluster of the factor in the promoter, -1000 to +100 bp from the transcription start site

Bound genes, continued:
TIMMDC1, C6orf89, INPP5E, ENSG00000276828, AC022150.2, MT-CO1, NUP98, ALG3, FRAT1, ADGRG6, TBC1D22B, SYT14, LINC00941, DDX41, ARHGAP15, FADD, C5AR1, PIGK, TOX, AC068790.2, ENSG00000261349, MED1, SHARPIN, ZNF317, MIR550B2,
HIC1, ARMC7, AC006299.1, MRTO4, ENSG00000227036, ZNF510, ENSG00000236386, ATP6V1G2-DDX39B, LINC01755, TRAM2, GIHCG, AC080129.1, PRPSAP1, AGAP1-IT1, ENSG00000253695, RNF25, C5orf24, ENSG00000258271, GNPAT, MARCHF6-DT, KLC1, AC092279.1, CRACDL, GRK2, RAD23A,
NMT1, MTMR4, SNX9, ENSG00000259269, ZNF850-DT, ZKSCAN2-DT, BTBD3, DUSP18, NCKAP5-AS1, AL451085.1, BRAT1, THBS3-AS1, CLDN16, STX1A, RNA5SP359, MILIP, ENSG00000259513, CALCR, FAM91A1, RETSAT, ENSG00000218976, FAM32A, ENSG00000257341, LEMD2, ENSG00000233509,
ZEB2-AS1, RNF14, ENSG00000263551, ETHE1, COX10-DT, WFDC10A, SMCO4, THBS4, LINC01929, LY6K, DDX19B, BNIP3P22, ENSG00000226510, ROBO3, ENSG00000267360, AATF, INCA1, NINJ2, AL358613.2, CLHC1, MANEA, MIR7155, CHD3, LOC105371956, CEBPA,
PRRT3, ENSG00000244346, VNN3P, NUP153, RN7SL147P, PAOX, PPM1K-DT, DLK2, LOC105370185, FOXA1, C5orf47, RAD21, FBXL4, SLC30A7, DNAAF5, SEC61A1, ENSG00000228601, RN7SL454P, UNKL, NAPRT, ITFG1, TNNC2, OTUD7A, L3MBTL1, ENSG00000256966,
CLDN8, BTNL12P, CLPB, ENSG00000275613, ADIPOR1, ADI1, ANKRD60, ATP2A2, ENSG00000254509, ENSG00000237352, AC145285.6, SNORD70, NOS1, ENSG00000274874, MTCO3P2, RPPH1, ENSG00000273782, SNORD50B, ENSG00000250655, MIEN1, AL357078.2, CIMIP1, STARD3NL, FARS2-AS1, MIR5699,
CEP192P1, H2AC6, UBE2F-SCLY, TMEM253, H2AC7, LNCOG, HRCT1, HMMR, CTBP1, DEPDC1, KCNMA1, RNU6-1061P, CHMP5, ENSG00000237753, SAE1, PSD2-AS1, LINC02652, RNA5SP429, SLC9A9, ENSG00000251298, ALG5, AC074032.1, PRICKLE2-AS3, ARMCX3, URI1,
CP, TRMU, RETREG1, AC245014.3, ENSG00000257526, AC112907.1, ADGRD1, GNA11, IL1R1, CELSR2, LYPD6, MTMR12, RBAK, SCN8A, TCAIM, GFRA3, MARS2, PEX11G, TFB1M, KMT2B, AC068831.6, ENSG00000225099, SLC35A5, RTKN, INVS,
RNA5SP365, C2orf15, ENSG00000249650, EML4, COPE, FAM13C, MARCHF10-AS1, CYP2J2, RSPO4, TRUB1, MTND2P9, SNORD95, NHLRC2, DOCK4, ENSG00000234233, AC015912.3, EVPLL, SMARCD1, PRORP, ATP6AP1, CIBAR1, TLE4, CCDC181, AC008543.5, SYTL5,
AC025162.2, CYTOR, NR2C2, ESRRB, RBAK-RBAKDN, ENSG00000271853, MAP9, PIGX, LINC01376, ENSG00000218586, SIRT6, BLM, CYP4F11, PRSS16, MIR4759, CNPY2, COL22A1, MRPL2, MFSD6, MMP3, MAPKAPK3, POLE, SEC23A-AS1, ENSG00000282501, SPTY2D1,
ENSG00000256627, ZSCAN22, DIP2B, ZNF8, ZNF329, LOC100130268, MRPL20, AP000424.2, FASTKD1, BACE1, LOC124900305, ENSG00000229862, CIMIP2C, KBTBD7, INPP4B, AC022733.2, RNA5SP93, WRN, TMPO-AS1, RBM33, AC144831.1, OR52B6, ENSG00000213875, SIN3B, COL24A1,
RCN3, PHF8, MTND4P28, STYXL1, CRBN, CAPZA2, AC131238.1, LOC124904152, LINC02709, DPH7, PRPF19, CHSY1, YTHDF2, ENSG00000252284, AC121338.2, AC064807.4, ENSG00000252787, NSF, ZNF230-DT, ACAD11, PRMT5-DT, PTMS, LINC02525, KCNH3, AC138512.1,
DMRT2, HOGA1, AC026691.1, KLF16, AC106028.4, NYNRIN, RARA, TBC1D13, ELAC1, ICA1L, TGIF1, MIR3667, PHACTR3, ABCB5, PMEPA1, CFAP157, ENSG00000232504, ENSG00000248161, AC011445.2, RNU6-90P, ENSG00000236307, AC007952.6, ENSG00000273998, PAFAH2, LOC102724551,
ENSG00000225355, SEMA4F, AC008808.1, MTG1, MAP3K5-AS1, IFT74-AS1, ANP32A, CREB3L3, CXXC1, WDFY2, ZNF341-AS1, LOC102606466, MIIP, AL033528.2, ITM2C, EGFR, GRAMD1C, ZNF599, AGA, EXOSC6, ENSG00000235035, TXNRD1, ENSG00000275860, AC140481.2, IL18,
VPS9D1-AS1, AL592431.2, AC009120.2, PEX11B, PRXL2A, LINC02226, ENSG00000262099, ACSL6, ENSG00000203546, FOXA3, ENSG00000214657, MAPK9, WDR55, NENFP1, TTC17, PDGFA, PKM, MIR335, LINC00578, AL157400.5, RTL6, RPL17P41, VHRT, CDH4-AS2, ENSG00000279605,
ENSG00000280755, SLC27A6, LOC100506274, SEMA5B, TSSC2, RAPGEF6, SLC25A22, DNAAF10, AFF3, EHMT1, ZNF497, KIF22, SLC1A4, KIF17, ADAMTSL5, ARHGAP11A, RN7SL672P, TMEM42, RMND5A, PDCD2, NEMP2, RCC1, MAMDC2, B3GALT1, SELENOF,
DENND3, SEPTIN7P9, CXCL11, ENSG00000229155, ITGB2, ENSG00000154874, SNX29, PSPH, SNHG31, AC008250.1, ENSG00000213148, LOC101927687, ANXA6, AC004771.4, AC231533.1, IVD, ENSG00000256847, KLHL27, PHOSPHO2, MIR6090, CCN2, FGF14, ENSG00000279156, TRIM6-TRIM34, LOC105370103,
ENSG00000122043, UBASH3A, ECI1, APOH, RBM26, SEC14L5, SLURP1, EDRF1-DT, SDF2L1, GUCA1A, FER1L6-AS1, ZC3H4, NEGR1, SRFBP1, PRCC, ENSG00000267582, AFDN, NOP58, THEM5, ENSG00000250850, TSGA10, SMIM13, ENSG00000233118, TMEM44, ENSG00000267750,
MIR4519, LOC101927018, AC007014.2, FBXO43, LOC105370781, NACC1, ZBTB34, ZNF772, NID2, TRAM2-AS1, MMADHC-DT, ENSG00000229097, RGS7, TTF1, KRT16P6, RF02164, RPL9P24, TRD-AS1, LOC100507562, RNU2-63P, PEX2, LINC01592, BPI, OSGEPL1-AS1, SREK1,
MSANTD4, ENSG00000226427, TPGS2, CLIP3, B3GALT5-AS1, HES7, ENSG00000256500, ECH1, HERC3, ENSG00000179420, RNU6-920P, LRRC71, ZNF813, ENSG00000272931, GOLGA2, LINC00208, ACTR3B, SMCP, KIF9, ZNF580, AC125603.3, LINC00639, GNPTAB, ENSG00000226658, ESRG,
BICRA-AS2, AC008764.5, ACVR2A, ISOC2, ENSG00000251552, ZC3H11A, NHSL1, CYTH1, ZDHHC11, TAF6L, LPXN, BCL2L1, NDUFV2-AS1, DNMT3B, ENSG00000224366, TTC41P, COMMD10, ENSG00000248365, MIR4304, DSC1, ATP1B2, MADCAM1, C9orf40, RNA5SP21, KLHL5,
HDAC6, ENSG00000280329, PARD6G-AS1, COA6, SEC23B, HJURP, UNC50, LGALS3BP, BHLHE41, AC104521.1, TMED6, LINC01979, RASGEF1B, HSPE1-MOB4, C19orf73, EMX2OS, MIR548A2, KCTD17, FILIP1L, RN7SKP9, RN7SL555P, AC012370.1, B4GAT1-DT, ATP6V1E1, WIPF3,
YARS2, AC012313.7, KLK10, AL390835.1, ENSG00000233203, FAM3D, CCNI, ADK, VILL, ENSG00000283263, TXNL4A, ENSG00000283635, PCP4L1, SPINK9, SNORD26, SLC39A8, RNU7-11P, DCTPP1, AC009505.1, TFEC, ARHGEF33, NCSTN, KTN1-AS1, ENSG00000180385, FAAH,
RPL7L1, ENSG00000255790, TRMT6, DENND1A, LINC03011, SYCN, ASZ1, DTWD1, EPN3, SMC1A, SMAD2, SUGT1P4-STRA6LP-CCDC180, ATP5IF1, PAGR1, LINC01694, RNU5B-1, USP39, DHRS12, CDC34, ENSG00000245768, ARRDC1-AS1, HLF, AC019254.1, SDHA, TFDP2,
STAU2-AS1, ENSG00000256827, HSPA9, ENSG00000226386, AC010761.2, CACNA2D4, CXCL16, IMPDH2, ANKRD50, CCDC34, ENSG00000266913, CYB5R1, TUSC3, AL161729.1, BIRC5, ATP2C2, RPLP0P12, MAP3K4, CUL2, MIR4448, RTTN, KIR3DX1, MIR4650-2, TRAV8-6, GLI2,
C12orf76, LINC01163, DBNDD2, AP001412.1, RAB11FIP3, ZFHX4-AS1, ENSG00000271874, NSRP1, MIR1252, MBNL1, ATP13A1, TMEM242, MAP3K8, GRM7, OBI1, FGD4, MMADHC, COP1, ENSG00000111671, H2BC11, DYNLT5, AL391261.2, PIP5KL1, RNA5SP272, LINC02236,
ZCCHC10P1, DRC4, PFDN6, ENSG00000239985, CCDC71, POLE3, CWC27, ENSG00000232879, CCDC88A, RNA5SP195, CRCP, LINC01514, SLC35B4, AC090578.2, ZNF273, LINC00574, EIF2B1, AC009061.1, ZNF433-AS1, TRDN, JAK1, GTF2I, OXT, ENSG00000261208, CLIP4,
YRDCP3, LRRC8E, AL035078.2, AL645608.8, ENSG00000263585, SSUH2, PIK3CB, ENSG00000213297, EPB41L4A, PTGFRN, SCYL2, INTS15, KIF18A, C1GALT1C1, APPL2, LNX1-AS2, PLEKHF2, ENSG00000253832, RGMB-AS1, CDH8-AS1, MTCO1P14, PLOD1, C17orf113, DCHS1, ENSG00000233070,
AC027801.1, TAL2, SNORD102, RNF103-CHMP3, RPL37P10, AL133355.1, MAP4, FBXW11, LOC100421173, LINC01392, ZCCHC24, GOLIM4, ACVR1C, RABL2A, ZDHHC15, NLK, CHCHD5, AC018653.3, RPS2P29, MIR2117HG, AL121890.4, ATP9A, LRFN2, DDX11-AS1, HSD52,
BCL2L12, CEBPZ, FAM169A, SBSPON, PGM1, CHRNA6, MIR4439, PFDN2, GAS7, RMDN3, AC005899.5, TSSC4, SCAF11, ENSG00000276975, ZNF324B, MEN1, IL12RB1, ENSG00000236514, PFDN5, NAPEPLD, NDUFA6-DT, RALY, ENSG00000227515, RDH13, MSC-AS1,
USP48, LOC100421347, ZKSCAN5, CD1C, RNU6-97P, TRIL, AC108868.2, MRPL41, WDR53, PBLD, ENSG00000231516, LINC02901, TIMP1, ENSG00000254170, AC009093.6, RN7SKP64, SH3BGRL, LCEP1, GOSR2, BRIX1, DPYSL5, ENSG00000273712, TXNRD3, SDHB, OLA1,
CNTFR, PHLDB2, MRPS21, CCSER1, LOC124902280, MIR7702, FGF1, CHID1, ENSG00000254453, SEMA7A, HECTD1, ENSG00000283000, LRGUK, SPINK13, AL451127.1, ENSG00000257624, FBXW2, CDC73, KRT13, SLC1A5, MGST1, ADRA1D, LOC124902076, RN7SL382P, AP001453.2,
ENSG00000280389, LTN1, SEPTIN4, ZFPM2, CTSE, ENSG00000259562, AL161431.1, AC097359.3, CCDC170, IFNA20P, TAL1, LINC00922, OR1E2, PCDH10, MICALL1, C12orf75-AS1, ACP2, ENSG00000223910, MRPS31, DNAH1, ERI3, JAGN1, ASXL2, RNU7-173P, ENSG00000230185,
TAF1D, AC010980.1, RPL7AP78, FOXP4, PTBP3, ZIM2-AS1, AREL1, MOB3B, DTHD1, ENSG00000278217, PLAAT1, PSPC1, LOC105370532, PLD2, NME1, MIR4521, SEMA4C, PTPN21, COCH, SMG9, RIC8B, RNU4-69P, ENSG00000260927, TUBGCP3, TRBJ2-1,
HBS1L, ENSG00000273015, P2RX3, TBX15, FREM3, NUB1, AC005786.2, AC243972.1, MYO19, SIGLECL1, AL022315.1, ENSG00000255207, MTX1LP, LYRM2, SNX7, ENSG00000268864, SYNGAP1, EEF2K, TGM4, ENSG00000233255, ENSG00000214145, ELF1, ENSG00000233860, CRTAP, AC108066.1,
PCSK4, MTCO2P4, ENSG00000249673, UNC13B, AC110769.2, ENSG00000279164, RASAL1, ARFGEF1, ENSG00000255065, ENSG00000225418, SRPK2, RPAP2, AC025437.4, HEMGN, ALG6, PIGM, BCLAF1, ENSG00000269145, AC007216.3, KLHL25P1, INSIG1, HTN1, BRPF3, USP8, SPAG7,
AGK, UQCRBP2, GEMIN4, ANKHD1-DT, ZNF692-DT, TRIM8, LINC01446, TRAP1, MINK1, ENSG00000233410, EPS8, ENSG00000270549, POLR2K, ENSG00000213228, PITPNM2-AS1, ZNF180, ULK1, NME6, OSBPL6, GREM2, CDK12, RNU6-626P, NTRK2, FKBP11, FAM53B,
GPC1, ENSG00000248471, AC008659.1, LHFPL7, ERAP1, SHMT2, SELL, ZNF767P, PCED1B, GCAT, SND1, RPL13AP17, MVK, RPS6KC1, AL049796.1, KBTBD6-DT, UQCRB, MYBPC2, ZNF781, RAP2B, DYNLT3, GCC2-AS1, TRAF3IP3, AC003991.1, AC099063.1,
RNA5SP201, MCU, AL592431.1, PARPBP, POGLUT1, MSL2, IDH2, CUX2, WWTR1, ENSG00000234142, ESM1, ENSG00000213888, ENSG00000238150, LINC02987, SREBF1, OXGR1, PI16, KIFBP, AC010336.1, ETFDH, AC067956.1, TESK1, ENSG00000219163, SNORA71E, TTC33,
HINFP, MIR7-3, DOK4, RRP9, RNF135, SLC4A9, PPP1R9A, MAP2K4, HMGCR, LINC00846, ANKRD18EP, OR4D8P, OSTF1, GSN-AS1, EPN2, TMEM43, ADARB2, LINC01252, MIR6715B, QTRT1, ENSG00000267699, TSN, EPIC1, NET1, GVINP2,
ASCC3, RPS13, TAF1C, NBEAL1, RNU6-560P, GFRA1, FGF14-IT1, APOE, CLCN6, NAE1, KIF13A, MRPL33, AC010761.6, ENSG00000179460, ENSG00000223398, ENSG00000233098, CYB5R2, FIGN, IGFBP5, ROR1, ENSG00000258691, EDARADD, TMEM60, TMEM67, LRRC43,
ENSG00000254192, AP005202.1, CD151, RNU6-112P, LOC100506405, PGM3, AL691482.3, AP006621.4, CAPN9-AS1, ENSG00000260624, KANSL1, ABCA15P, ZNF250, AP001266.2, CTSLP3, TPK1, INSYN2A, SUCLG2-DT, SKIC2, LINC02018, DNM2, SLC30A5, ENSG00000267676, ENSG00000275198, ADAD2,
PAPLN, CHRM3-AS2, KAAG1, SEC31A, SNAI1, GALK1, LINC02691, H3C6, ENSG00000227160, ENSG00000248461, SYNRG, ZP2, RNU6-369P, ENSG00000270507, PRORSD1P, CCR5, ENSG00000238141, NDUFB8P1, DLX2-DT, UGGT1, SH3BP1, SPRTN, DCAF5, SCAMP1, MMP21,
FGFBP2, SRCIN1, CDC42, HSP90B1, AC009656.1, PHF2, RNU6-853P, POLE4, TBX19, EIF4E2, C17orf58, LOC100133316, LINC00974, LOC100421158, ISG20L2, NT5C1B, SH3YL1, ANAPC16, PHACTR2P1, ERRFI1, TRPM4, LOC101927609, GALNT14, CLIP2, EPRS1,
ENSG00000268163, RNA5SP373, TBCA, PTCD3, LINC00486, ZNF786, AC079349.1, AF106564.1, NFATC2IP, GCDH, ACADSB, DOLPP1, IFI30, ENSG00000236474, EDEM2, C8orf34-AS1, ENSG00000255007, COA5, ENSG00000243802, ENSG00000205464, INPP5D, SPON1, TMCC1, RNU6-993P, AC127496.5,
KRT18P46, RMP64, AC079031.2, ENSG00000283234, ITGB1, SPATS2L, ENSG00000278013, EIF4G3, ZNF33B, SLC18B1, ENSG00000115239, LINC00972, GPN3, PPIEL, CALHM5, ENSG00000242195, SLC17A9, AL139035.1, AC005323.1, CD200R1L, AL049794.2, IFT80, TTC9-DT, STAMBP, HNRNPK,
U62317.1, RAET1L, ZNF793-AS1, VCF1, ANAPC10, ZNF2, ERO1A, AC067750.1, AC013472.3, MYADM, ZC2HC1C, ENSG00000264668, RFX8, ENSG00000250519, MTCH1, AL513320.1, ENSG00000225511, VMP1, HEXB, ENSG00000269533, FAM9B, MANEAL, WFDC11, LOC124900192, OR10T2,
ENSG00000249898, ANKEF1, KIF26A, INTS5, BAZ2B-AS1, PRR19, U6, ENSG00000230192, ISOC1, C17orf75, SPOP, LINC02518, ENSG00000224669, ID2, RASL10B, ENSG00000254791, AL590705.1, LBH, LINC01101, VSNL1, HSBP1, TFF1, AL645465.1, PRDM11, TSPAN14,
AP005899.1, ENSG00000257852, DYRK1A, RGS6, CALM3, RRAGC, HOXC10, CD58, ZSCAN31, ENSG00000255039, SRSF5, AC018521.7, ARF5, GDPGP1, CFB, CCDC146-AS1, AHSA2P, NPHP3, IFITM10, ACTR3-AS1, RASGEF1C, ENSG00000240350, CFAP90, LINC02357, ENSG00000270136,
RPL3P4, UBA6, RAB18, AC055811.3, CALR3, LINC02389, ENSG00000270896, ENSG00000227803, BNIP1, ASTL, DDC, ZNF135, ENSG00000219681, ENSG00000278206, NUS1, ATRX, DDX60L, TNRC6B, MIR4670, AC079171.1, IFTAP, AL121985.1, BCAR3, ENSG00000223401, AL355537.1,
RAD23B, VPS37C, BCL3, AP001180.2, OR52K1, AC012615.1, UBXN10, CC2D1B, AC090970.2, ENSG00000226968, RPL13P5, CACNB2, AL160004.1, MIR548J, AF213884.3, USP33, UGT2B4, ACADVL, SNAP23, RAVER1, SDAD1, KLHL24, RPS15AP6, ZNF691, RNU6-409P,
JRKL, RTN4, ENSG00000278918, LINC03123, SLAIN2, WBP11, AFG2B, ALG1, ENSG00000201533, DPY19L2P1, KIF5A, GRPEL1, AC104123.1, MIR1208, SPNS1, PPM1H, CNBP, IRF7, DNAJC3-DT, AMIGO2, SNRPA1-DT, ENSG00000271784, FBXL19-AS1, XPNPEP1, EZR,
AL137796.1, AL139383.1, ZSWIM1, FOXK2, SORBS3, ZNF875, RNU6-277P, HNRNPH1, POM121, MARK4, AC025766.1, DMAC2, NBEA, ANKRD12, CDHR3, ZNF345, PGC, ZMIZ1, STMN1, BBS4, RNF215, ATG2B, PDLIM7, SS18L2, LOC124901995,
KCNH6, PALM3, MIR6124, PRSS3, GZMOP, GGN, LRP5, CYBRD1, CDAN1, RDH10-AS1, KRTAP21-3, ABCC11, CCNE2, LOC105370764, SNX6, CAMK2G, ENSG00000214807, MRPS5, ST8SIA6, IL9RP6, MIR4422HG, ZNF266, LOC124900269, ATF4, PRXL2B,
PPM1A, AC015819.2, PRANCR, ENSG00000269107, AC007638.1, TESMIN, CD3G, ENSG00000260537, CXorf58, ENSG00000223734, LINC00698, ENSG00000271500, ALAD, RNF115, ENSG00000242602, RN7SKP103, ENSG00000257087, PFAS, APEH, GALT, ANKMY2, PHF12, VAMP5, ARMCX5-GPRASP2, ENSG00000254255,
GLRA1, RDM1P5, WNT5B, ENSG00000281760, SNORD13, INTS4, FAXDC2, SRP14P4, RUNDC1, UBASH3B, ENSG00000262445, ENSG00000278026, AC073957.1, REC8, ENSG00000283208, FLG-AS1, RPP14, IL26, CTNNB1, NEURL4, FDX2, ENSG00000279946, LINC01696, CD4, NCDN,
ENSG00000176510, ENSG00000261645, HDHD5, DLX2, ABCG2, CD6, WSB2, WSPAR, ENSG00000255958, ZNF527, ENSG00000264340, ENSG00000256100, UBA52, FP325332.1, KLHL26, ODF2L, ENSG00000216364, GRID2, COL4A2-AS1, PLAC1, LOC124900372, ENSG00000242911, TM4SF5, DNAJC1, HS1BP3-IT1,
AC090340.1, PMVK, DCDC1, EMG1, ENSG00000225506, PPP1R16B, LOC100420008, NDUFB4, MEIS1-AS2, ENSG00000249262, NSMF, ENSG00000257477, SASH1, EIF4ENIF1, SIPA1L3, SGTA, LAMTOR5-AS1, ENSG00000248751, SPAG17, MED17, SPOCK3, LINC02863, LARGE2, HMGN3-AS1, RFTN1,
RPL23AP66, LOC101927344, STRAP, TMEM248, ENSG00000243024, SIGLEC17P, PLLP, DYNLT4, RN7SL2, TOE1, SLCO5A1-AS1, AOC1, RNF167, EXT2, AL592295.4, FOXN2, FANCA, LOC124900406, ZC3H3, ARAP3, PRKCQ-AS1, AC091173.1, SCGB1D2, ENSG00000268070, FBXL5,
RBIS, EEF1AKMT3, DSE, OLFML1, SNORA73A, ATP6V1H, PRKG2-AS1, COX5A, LINC02642, OMA1, ADD2, FBH1, SEC62, ZNF276, AL606760.2, THOC5, MRM3, ERLNC1, ENSG00000259434, PDE2A, TBC1D12, ENSG00000260564, DIPK1B, IMPG2, CMKLR2,
PRSS30P, ENSG00000229152, CPSF3, MCM8-AS1, AC099554.1, SV2A, KIAA0232, LHFPL5, ATF7IP2, LOC105372705, RNU6-634P, WDR47, ENSG00000253819, GCLC, AC107241.1, TECPR1, ENSG00000226273, ENSG00000260007, ATP7A, SPTAN1, ENSG00000253299, MIR9-1, AL022310.1, OR13A1, AP005264.4,
IGSF9, MAP1S, FCRL4, TMEM263, SUSD1, FBN1, TUBAP10, NDUFS4, SRPRB, MYO6, KAT2A, HDAC11-AS1, AC020910.5, ENSG00000251099, TMPRSS7, LOC124904544, NBDY, RAB11B, HOXB-AS1, CDHR5, LDHAL6A, TRPC1, ENSG00000237174, FLAD1, NDUFB4P1,
CCDC38, UCK2, CBR4, ENSG00000238045, ENSG00000273257, MAD2L1BP, PSMB6, KCND1, EN1, CYP4F8, AC093503.2, BCKDHA, AC024075.3, TNFRSF8, B3GAT1, TLR5, PIGY, GABRG3, ZNF696, CAPNS1, ENSG00000233578, ENSG00000273007, PIK3R4, CARD9, TLR4,
TCP1, KCTD3, EMC3, NAAA, AL122023.1, ENSG00000233712, ENSG00000279673, ENSG00000139323, ADNP, ENSG00000253894, TCF7L2, ENSG00000225442, ADH6, MRFAP1, ENSG00000271991, AC008063.2, ENSG00000281348, EHD3, AC120024.1, MAVS, MIR6133, AC114776.1, SLC31A2, DGLUCY, MIR1284,
ENSG00000219222, RPS19BP1, ENSG00000282836, DPP10, LOC100506444, PSMD8, RRP36, ENSG00000279629, COX8A, AC007014.1, LAMP2, MIR425, LOC124901449, PPP1R13B, ENSG00000271423, SERTAD2, MBLAC1, VLDLR, TRAV25, HSFX4, CCT8, CHIAP2, ENSG00000281010, ENSG00000258082, CHST14,
CES2, KATNAL1, FAM86FP, NNMT, MAP7, SLC34A2, HP1BP3, AC079949.2, ENSG00000265257, KCNIP2-AS1, MAP2K7, MIR298, PCCB, ASB1, UTS2, ENSG00000145075, APPBP2, CEP19, RAPGEF5, MIR1256, KRTCAP2, WWP1-AS1, SMARCD3, ZBP1, ENSG00000254762,
LEPROT, ZNF101, FSTL3, CYLD, CD160, CLDN6, TRMT112, AC073896.4, MAP3K5, CASP6, ASRGL1, PTCRA, AP006287.2, ENSG00000258748, CRPPA-AS1, CFAP52, CAPRIN2, RN7SL244P, DNAAF3, ENSG00000262304, PPIL6, AC129492.2, ENSG00000254670, CIB1, ENSG00000246627,
FAM241B, IL17RE, CINP, LOC100506869, ARL6IP6, CCZ1, LEPROTL1, RN7SL381P, ENSG00000272967, GLCCI1, ENSG00000276784, PLEKHA3, RPS3AP7, AC008250.2, UVRAG, ENSG00000215006, UNC119, ZFHX4, SCAF1, TENM4, ENSG00000272162, AC005912.2, PLA2G2C, AC079612.2, CASC2,
BRINP3-DT, SDR42E1P2, NMI, ADGRF5, MRRF, ENSG00000259717, TLE2, DNAJC7, PARP12, YBX3, ZDHHC3, RPS18P3, AL137027.1, KLF17P2, MAP2K6, EMC1-AS1, ERAL1, NFASC, ENSG00000272822, SIT1, RNA5SP230, ENSG00000259899, AL035045.1, CDK2AP1, Z82214.1,
AC008083.3, ENSG00000233021, MCM5, ENSG00000253959, ENSG00000175170, ENSG00000283186, AC079610.1, ERG28, SLC19A3, RPS19, ZNF14, RBM25, ENSG00000250264, ANKRD7, TPSG1, VWC2L, BCKDHB, ARG2, ENSG00000249956, SF3B3, TRAPPC2B, MARK2P19, XPNPEP3, TNPO1, ZNF202,
ACOT11, FAM81B, SPMIP10, CCT6B, AC010997.5, ABRACL, MYEOV, ENSG00000256004, SNX21, AC084125.3, ENSG00000282996, KRTAP9-9, MT-TV, TBX4, BTG3-AS1, NALT1, WDR25, ENSG00000255000, GDAP1, AC133480.1, ENSG00000253477, GTF2IP12, SLC25A35, H2BC13, RNF181,
ENSG00000213126, EYA4, ZNF718, HSD3B1, KNSTRN, NMB, CETN3-AS1, AGFG2, MIR6860, AC106028.5, FLJ30679, CPB2-AS1, IL3, RILPL2, ARFGAP2, EIF4H, TMEM147, TMEM170A, SUCLG1, RHBDF1, YWHAZ, ENSG00000278324, TSPAN7, SCN4B, LOC102546299,
NUDT16L2P, TM9SF3, VPS37A, EBPL, ZNF462, AC098934.4, TNFSF4, AP003392.4, ZNF428, RN7SL685P, ENSG00000279901, COX20, AC132938.2, ENSG00000279504, C3orf80, ENSG00000236658, MRPL38, FMC1-LUC7L2, AL161729.2, LOC102467226, FGFR1, PPFIA2-AS2, ETV4, TGIF2-RAB5IF, AP003119.1,
AC245060.5, ENSG00000264057, PCBP1, DRAM2, TMEM231, MUTYH, AC008764.7, HNRNPR, EIF2S3, RNU6-40P, ENSG00000223653, THG1L, DNAJC5B, PRDX3, SNORD27, LINC02195, THAP9, LOXL2-AS1, ENSG00000248408, AC011483.1, LINC03016, AC020891.1, EXT1, ENSG00000251325, ASAH2B,
AC023509.3, LSS, ENSG00000271888, OTUD3, ENSG00000274798, LINC02997, TMEM222, SV2B, ENSG00000267952, RUFY3, EXOSC10, AL691420.1, AC125494.2, MAP3K13, TMEM139, CENPK, CGAS, AC105180.1, ENSG00000238164, SLCO1A2, TMEM230, ENSG00000278901, BCAM, CATIP-AS1, FGF14-AS2,
AL133268.3, CD84, ENSG00000267797, BPGM, ENSG00000269546, TERB2, SLC2A4RG, BATF3, LRPPRC, ASB15-AS1, BICRA, NOL9, ENSG00000205433, AL078645.1, SNORD83B, CEACAM1, RARB, ENSG00000185041, AGRN, TOP6BL, ENSG00000199218, FAT3, TRIM35, MYBPHL, GFUS,
RPL9P7, NPM3, KCTD14, LINC02391, ENSG00000279427, PRELID3B, ENSG00000259867, MPP4, ENSG00000272662, MCOLN1, ANO3, LMNTD2, AL356488.2, ENSG00000111780, PRR15L, RBKS, LOC124902081, SLC29A2, MOCS2-DT, SLC22A4, PLOD2, MIR4774, BCDIN3D, DNASE1, AL359792.1,
SUPV3L1, TECR, CCDC198, ENSG00000261242, SNX24, MT-RNR1, KIAA0319, ENSG00000267280, SH3BGRL2, ENSG00000258256, UBB, LINC00479, MIR6855, JMJD8, ZNF845, ATAT1, ENSG00000259096, ADAMTS6, THAP12, ENSG00000237746, PXMP2, ENSG00000259450, MIR6731, LIN54, ATXN10,
LINC01538, SHLD3, GPS2P2, DICER1, OSBP, TTC22, UBE2Q2P1, ELOB, KLK6, TMEM18, RPL35A, ANAPC1, GFOD1, SAFB2, GPR137B, SLPI, RPTOR, TFDP1, ENSG00000230118, ENSG00000279584, TNFAIP2, LINC02454, FLOT2, ZFPM1-AS1, ENSG00000241592,
LOC124903852, SMC5, FHL1P1, MIR3611, ENSG00000250622, IARS2, PRR4, CRISP3, AC073288.1, DPY30, MIR3120, MSMP, PLXNC1, HSD17B6, PROSER2-AS1, STRN4, RNU6ATAC11P, CERS5, LINC01537, MYCNOS, RPL41, CRYBB2P1, AC016405.2, LOC105372155, HRAT17,
SHOX2, CSTF1, COL17A1, TRAPPC6B, NFKBIA, HMX1, GIMAP2, MGAT1, ATM, ENSG00000248861, ENSG00000256028, DDX43P2, SENP2, VPS16, CD300E, SH3BP2, SOD1, PLK4, IL23A, ENSG00000253102, PRMT6, LINC01250, UBAP2L, TDRD15, PAFAH1B1,
DIO1, ENSG00000258288, AC087280.2, RNFT1-DT, ENSG00000264488, AC009086.2, RNA5SP472, IRF2-DT, ENSG00000245468, FTSJ1, AC008083.4, MGAT5, SLC16A14, NEDD8-MDP1, DENND2C, ENSG00000265342, AC020651.1, SNORD12, OR1N2, ADD1, ENSG00000159247, R3HDM2-DT, AC022613.2, SV2C, IGSF8,
ENSG00000232212, ADAM2, KLHL18, MMP1, RNU6-275P, TRIM67, ENSG00000279648, ENSG00000251244, LINC00901, CASC3, PHYHD1, LIPC, ENSG00000228485, CPO, PIWIL4, RPL26P8, ENSG00000241572, RBL1, PTPRD, LSM14A, AC019197.1, RAB8B, CIZ1, TSPAN16, AC044798.2,
NDUFAB1, RALA, RAC3, TNK2, ALDH1B1, RABEPK, PCAT19, DENND5B-AS1, AC007405.2, FKBP9, ZNF780A, DARS1, AMIGO3, RNU6-344P, OBSL1, NUTM1, TMX4, MIER1, MIR5694, DLX6, STIM2, AC025265.2, ENSG00000230980, HDHD5-AS1, LINC02377,
TNRC6C, LINC01431, AL133353.1, AC243571.2, SEC22A, HDLBP, ENSG00000212127, PRKAG1, METTL9, ENSG00000257599, OTULINL, RNF6, ENSG00000219532, EOLA1, LOC100289230, SUB1, AC040914.1, RXYLT1, GRK1, ENSG00000283196, SNORA80A, SEC24B, NXPE4, ENSG00000273255, CCT7,
ENSG00000225336, SPC24, ZNF143, RETREG2, MRPS18C, ENSG00000241907, GIMAP7, CORO1B, ENSG00000235689, GDAP2, LRRK2, POLR3H, SLC39A11, BTD, ZC4H2, GPS2, AL121829.2, KRTAP3-3, ITGA2B, CITED2, ITPRID2, B3GNT3, CTU2, ZNF134, GRIK4,
CDC37, SEMG1, BAHD1, AC010776.3, USPL1, RNY1P11, CELSR1, ENSG00000235420, ENSG00000259826, YPEL5, RAB3GAP2, OLFM1, TMEM259, LINC00879, MAN1B1-DT, ENSG00000216624, RBM28, FERMT2, RPS27, ENSG00000232445, ENSG00000272374, AC083864.1, NDC1, NDUFB6, AC080013.3,
MIR4435-2HG, ENSG00000279035, MAB21L1, PTGES2-DT, HTN3, ARHGAP12, LINC00667, CCDC14, XXYLT1-AS1, STEEP1, AC090109.1, CDK5RAP3, NIF3L1, SYNE1, MESP1, ENSG00000278234, SNORD54, LINC02882, TRIM33, KBTBD6, TTC39B, ZNF513, SFPQ, ZFP30, AGPAT4-IT1,
MAPT-IT1, MKRN1, ENSG00000224412, ENSG00000250247, PIAS2, LINC02615, AC242426.2, RPS10P30, ENSG00000260081, PPFIA2-AS1, AC005632.3, TAF5L, ZNF473, DCAF17, STARD4-AS1, TMUB2, FCHO2, ACTN1-DT, NECAP1, ENSG00000232342, CSE1L, MIR4425, COPS2, AC092354.2, RN7SL288P,
ENO4, ENSG00000230157, ACP6, GLE1, PPA2, RN7SL597P, XKR8, PACS1, SPOUT1, SLC15A4, HYMAI, PIK3C2G, NQO1-DT, EMP3, GPATCH4, ZSCAN26, STRBP, LINC01271, EIF4E3, MTCO1P44, SULT2A1, CLDN14, MIA3, DNAJC19, MIR194-2HG,
ELMOD2, ENSG00000226034, MYO5A, DNAH6, KALRN, RABGGTB, C17orf67, TGFB1, NLRC5, RAB11FIP5, ENSG00000232728, RNU11-5P, DCTN4, INTS7, HHATL, AC087623.2, AC016822.1, ENSG00000258982, RN7SKP283, EXOC6B, RNU4-34P, NRAV, EXD3, N4BP2L2, HOXB5,
ENSG00000272660, ONECUT2, HSPA5-DT, ENSG00000237629, C1orf198, LRP12, VASH1, SNHG19, ACY1, RPL26P22, CRIPTO, SLC16A3, ENSG00000249127, ZNF343, TMEM114, RPL13AP20, FBXO34-AS1, OLFML3, P2RY8, PSENEN, PAXBP1, HMSD, TMEM143, ZMAT5, ERICH6,
MIR548T, ENSG00000254735, MTND2P26, EPHB4, XRCC6, LINC00278, KRT19P2, LINC02982, SLC38A12, ITGA4, MIR3667HG, PDE4DIPP6, PRMT9, C5AR2, NDUFAF1, MIR1538, CPSF4L, RHBDF2, RN7SKP212, LNCBRM, PAM, HSPA1L, LMAN1L, IFNL1, ENSG00000279824,
ZDHHC12, ADAT3, STK4-DT, LOC101928532, DDX5P1, RPS20P29, PRECSIT, HDGFL2, ENSG00000279220, SPCS1, BFSP1, ENSG00000253552, TERT, EEIG1, NEIL3, NPHP3-ACAD11, CD63-AS1, ADAP2, SERPINI1, SLC18A3, AC026401.1, MFF-DT, GACAT3, PNKP, RPL5P7,
TCTA, ENSG00000278999, ENSG00000224897, LOC124900193, ENSG00000267340, MIR302A, PYM1, COL8A2, RTL3, ENSG00000188765, ZDHHC1, ENSG00000275294, FMO9P, RNF19A, ENSG00000257433, BX323046.1, ENSG00000273674, ENSG00000249572, BSN-DT, TRIM11, KLF2-DT, TSPAN32, MIR3149, PNPLA8, PKP2,
RIGI, SMYD5, NMNAT1, MIR210HG, CYRIB, TLR9, MMP14, ENSG00000258184, TGFB2, TBP, PRELID3BP5, RN7SL575P, CBFB, PPIH, MT-TG, VSIG1, ENSG00000226570, DMXL2, RBM11P1, TMX1, EDN3, ZNF8-ERVK3-1, PORCN, PPP2CA, ENSG00000259347,
OLR1, DARS1-AS1, NDST2, EEA1, RNU6-869P, AC073325.1, MFHAS1, SERTAD1, SERPINA1, NT5C3A, ASL, AC023137.1, TRBV30, RN7SL817P, SNHG21, ACOT7, HRH1, ENSG00000265453, NEK2, PGAM1, NR2F1, AC008663.1, TMEM272, BBS2, SIAH2,
TTC7A, RN7SL586P, ICE1, TBC1D19, PARP6, ENSG00000279697, RPL34P21, ATP1A3, AC007686.3, LINC01562, CLDN14-AS1, WDR1, H4C11, AUH, FBXL9P, MBP, HK1, IBA57-DT, ERMAP, DCAF8-DT, LINC01121, RSRC2, ACOT8, RNA5SP63, TOR1AIP1,
ENSG00000258440, CCNYL7, AHDC1, ENSG00000250562, ENSG00000253227, RNF225, ENSG00000235924, CHD9, AF121898.1, AKAP7, PALB2, MRPS10, ARL11, STAT1, CNOT6L, ENSG00000277967, SPPL2B, FMNL1, MIR4799, LINC02093, AC079790.1, ENSG00000231113, TMEM150C, AC007610.2, ADIPOQ,
LRRC37A3, ZFYVE28, SETMAR, LOC105376429, MAPDA, AC104564.3, ENSG00000278952, ENSG00000224069, ENSG00000280991, KDM4B, TCOF1, LOC100652967, VRTN, POLD3, AC105429.1, NRG1, NHERF1, TFF3, SHMT1, KHDRBS3, HS6ST2, MACF1, RPS17P6, ZNF589, ENSG00000236555,
ATP5MC3, AC105390.1, ENSG00000254633, ZSCAN9, COL6A4P1, HSD17B14, GAPLINC, ZFYVE16, LOC105374428, ENSG00000232698, LOC101927661, LOC100420066, TRMT1L, RPL26, SERHL2, TRPM8, PTPN2, SNORA70C, HSPA13, AC007780.1, QSOX2, MMP20-AS1, AC105389.1, MRPS33, GRM5,
GAS6, MTMR3, RPS6KA2-IT1, ENSG00000283151, RPL21P9, AC002310.2, UGT2B26P, LSM6, ENSG00000280003, LINC02392, RNU7-35P, PTAR1, MIR324, IRAG1-AS1, GPER1, BAX, MARCHF2, RAET1K, ENSG00000175841, SPTSSA, ENSG00000227925, JKAMP, LSR, ENSG00000227776, ADCY6,
SPATA24, PLK1, RPL12, NECAP2, ZNF665, CPLANE2, ENSG00000243799, TRGV9, RPL37P6, AKIP1, RPL10A, VWA5B2, ENSG00000233359, MIR4487, APP-DT, RPL31P25, ENSG00000277563, KIF1A, LINC01639, ZSCAN5C, RNF130, HELB, HMGCS1, MCRS1, FAM222A
